Organism: Homo sapiens
Source: Harmonizome dataset Reactome Pathways 2024
Set type: pathway
Association: protein-pathway associations from curated pathways
Measurement: association by literature curation

Genes (86):
- GNAS (GNAS complex locus)
- GNG10 (G protein subunit gamma 10)
- IRAG1 (inositol 1,4,5-triphosphate receptor associated 1)
- GNG2 (G protein subunit gamma 2)
- P2RX1 (purinergic receptor P2X 1)
- PDE5A (phosphodiesterase 5A)
- TRPC6 (transient receptor potential cation channel subfamily C member 6)
- PDE9A (phosphodiesterase 9A)
- LRP8 (LDL receptor related protein 8)
- P2RX4 (purinergic receptor P2X 4)
- KCNMB2 (potassium calcium-activated channel subfamily M regulatory beta subunit 2)
- NOS1 (nitric oxide synthase 1)
- KCNMB3 (potassium calcium-activated channel subfamily M regulatory beta subunit 3)
- ATP2B2 (ATPase plasma membrane Ca2+ transporting 2)
- KCNMB1 (potassium calcium-activated channel subfamily M regulatory beta subunit 1)
- PDE11A (phosphodiesterase 11A)
- ORAI2 (ORAI calcium release-activated calcium modulator 2)
- PDE2A (phosphodiesterase 2A)
- PTGIR (prostaglandin I2 receptor)
- PPP2R5A (protein phosphatase 2 regulatory subunit B'alpha)
- ATP2B1 (ATPase plasma membrane Ca2+ transporting 1)
- FGR (FGR proto-oncogene, Src family tyrosine kinase)
- PPP2R5C (protein phosphatase 2 regulatory subunit B'gamma)
- PDE10A (phosphodiesterase 10A)
- SLC8A2 (solute carrier family 8 member A2)
- GNG5 (G protein subunit gamma 5)
- PPP2R1A (protein phosphatase 2 scaffold subunit Aalpha)
- GNG4 (G protein subunit gamma 4)
- APOB (apolipoprotein B)
- ATP2B3 (ATPase plasma membrane Ca2+ transporting 3)
- PTPN6 (protein tyrosine phosphatase non-receptor type 6)
- GNGT1 (G protein subunit gamma transducin 1)
- P2RX7 (purinergic receptor P2X 7)
- GNB4 (G protein subunit beta 4)
- NOS3 (nitric oxide synthase 3)
- GNG12 (G protein subunit gamma 12)
- ORAI1 (ORAI calcium release-activated calcium modulator 1)
- PPP2CA (protein phosphatase 2 catalytic subunit alpha)
- MAPK14 (mitogen-activated protein kinase 14)
- PAFAH2 (platelet activating factor acetylhydrolase 2)
- SLC8A1 (solute carrier family 8 member A1)
- PPP2R5D (protein phosphatase 2 regulatory subunit B'delta)
- CALM1 (calmodulin 1)
- ITPR2 (inositol 1,4,5-trisphosphate receptor type 2)
- GNG8 (G protein subunit gamma 8)
- KCNMA1 (potassium calcium-activated channel subfamily M alpha 1)
- TRPC3 (transient receptor potential cation channel subfamily C member 3)
- GUCY1A1 (guanylate cyclase 1 soluble subunit alpha 1)
- P2RX2 (purinergic receptor P2X 2)
- ATP2A2 (ATPase sarcoplasmic/endoplasmic reticulum Ca2+ transporting 2)
- STIM1 (stromal interaction molecule 1)
- PPP2R5E (protein phosphatase 2 regulatory subunit B'epsilon)
- ATP2B4 (ATPase plasma membrane Ca2+ transporting 4)
- P2RX3 (purinergic receptor P2X 3)
- ATP2A1 (ATPase sarcoplasmic/endoplasmic reticulum Ca2+ transporting 1)
- PDE1A (phosphodiesterase 1A)
- PDE1B (phosphodiesterase 1B)
- GNB3 (G protein subunit beta 3)
- GUCY1B1 (guanylate cyclase 1 soluble subunit beta 1)
- GNB2 (G protein subunit beta 2)
- GNB5 (G protein subunit beta 5)
- GNB1 (G protein subunit beta 1)
- GUCY1A2 (guanylate cyclase 1 soluble subunit alpha 2)
- PPP2R5B (protein phosphatase 2 regulatory subunit B'beta)
- ITPR1 (inositol 1,4,5-trisphosphate receptor type 1)
- NOS2 (nitric oxide synthase 2)
- GNG3 (G protein subunit gamma 3)
- SRI (sorcin)
- PPP2CB (protein phosphatase 2 catalytic subunit beta)
- PLA2G4A (phospholipase A2 group IVA)
- GNG7 (G protein subunit gamma 7)
- PPP2R1B (protein phosphatase 2 scaffold subunit Abeta)
- ATP2A3 (ATPase sarcoplasmic/endoplasmic reticulum Ca2+ transporting 3)
- TRPC7 (transient receptor potential cation channel subfamily C member 7)
- PRKG1 (protein kinase cGMP-dependent 1)
- PRKG2 (protein kinase cGMP-dependent 2)
- PECAM1 (platelet and endothelial cell adhesion molecule 1)
- GNGT2 (G protein subunit gamma transducin 2)
- ITPR3 (inositol 1,4,5-trisphosphate receptor type 3)
- GNG13 (G protein subunit gamma 13)
- SLC8A3 (solute carrier family 8 member A3)
- P2RX6 (purinergic receptor P2X 6)
- KCNMB4 (potassium calcium-activated channel subfamily M regulatory beta subunit 4)
- GNG11 (G protein subunit gamma 11)
- P2RX5 (purinergic receptor P2X 5)
- PTPN11 (protein tyrosine phosphatase non-receptor type 11)

Set: Platelet homeostasis
Link: https://reactome.org/PathwayBrowser/#/R-HSA-418346
